# TLE4

Organism: Homo sapiens
Source: miEAA, NPInter mature

microRNAs (138):
- hsa-miR-548i
- hsa-miR-607
- hsa-miR-503-5p
- hsa-miR-655-3p
- hsa-miR-346
- hsa-miR-548h-5p
- hsa-miR-200a-3p
- hsa-miR-181b-5p
- hsa-miR-381-3p
- hsa-miR-4310
- hsa-miR-641
- hsa-miR-489-3p
- hsa-miR-3169
- hsa-miR-140-3p
- hsa-miR-374a-3p
- hsa-miR-133a-3p
- hsa-miR-369-3p
- hsa-miR-3137
- hsa-miR-133b
- hsa-miR-569
- hsa-miR-548w
- hsa-miR-214-3p
- hsa-miR-107
- hsa-miR-1183
- hsa-miR-524-3p
- hsa-miR-1197
- hsa-miR-2116-3p
- hsa-miR-320a-3p
- hsa-miR-4291
- hsa-miR-3163
- hsa-miR-7-1-3p
- hsa-miR-26b-3p
- hsa-miR-338-3p
- hsa-miR-3140-3p
- hsa-miR-181d-5p
- hsa-miR-548a-5p
- hsa-miR-1290
- hsa-miR-136-3p
- hsa-miR-646
- hsa-miR-377-3p
- hsa-miR-21-3p
- hsa-miR-548x-3p
- hsa-miR-325
- hsa-miR-548d-3p
- hsa-miR-320c
- hsa-miR-1208
- hsa-miR-548n
- hsa-miR-544a
- hsa-miR-340-3p
- hsa-miR-499a-3p
- hsa-miR-548k
- hsa-miR-300
- hsa-miR-193b-3p
- hsa-miR-548j-5p
- hsa-miR-548e-3p
- hsa-miR-181a-3p
- hsa-miR-124-3p
- hsa-miR-495-3p
- hsa-miR-548g-3p
- hsa-miR-208a-3p
- hsa-miR-505-3p
- hsa-miR-425-3p
- hsa-miR-208b-3p
- hsa-miR-570-3p
- hsa-miR-2053
- hsa-miR-142-3p
- hsa-miR-6838-5p
- hsa-miR-587
- hsa-miR-628-3p
- hsa-miR-1292-5p
- hsa-miR-548c-3p
- hsa-miR-1301-3p
- hsa-miR-337-3p
- hsa-miR-452-3p
- hsa-miR-761
- hsa-miR-632
- hsa-miR-424-3p
- hsa-miR-103b
- hsa-miR-518e-3p
- hsa-miR-520d-3p
- hsa-miR-1184
- hsa-miR-625-3p
- hsa-miR-506-3p
- hsa-miR-218-2-3p
- hsa-miR-602
- hsa-miR-671-3p
- hsa-miR-3065-3p
- hsa-miR-320d
- hsa-miR-656-3p
- hsa-miR-559
- hsa-miR-203a-3p
- hsa-miR-9-3p
- hsa-miR-548f-3p
- hsa-miR-182-3p
- hsa-miR-1284
- hsa-miR-4262
- hsa-miR-455-3p
- hsa-miR-548a-3p
- hsa-miR-205-3p
- hsa-miR-16-1-3p
- hsa-miR-374b-3p
- hsa-miR-1179
- hsa-miR-138-1-3p
- hsa-miR-3149
- hsa-miR-593-3p
- hsa-miR-491-3p
- hsa-miR-129-2-3p
- hsa-miR-186-3p
- hsa-miR-371a-3p
- hsa-miR-4275
- hsa-miR-1305
- hsa-miR-320b
- hsa-miR-548b-3p
- hsa-miR-548l
- hsa-miR-141-3p
- hsa-miR-29a-3p
- hsa-miR-195-3p
- hsa-miR-497-3p
- hsa-miR-767-3p
- hsa-miR-221-3p
- hsa-miR-545-3p
- hsa-miR-493-3p
- hsa-miR-5590-3p
- hsa-miR-15b-3p
- hsa-miR-7-2-3p
- hsa-miR-4325
- hsa-miR-103a-2-5p
- hsa-miR-330-3p
- hsa-miR-181c-3p
- hsa-miR-590-3p
- hsa-miR-4272
- hsa-miR-922
- hsa-miR-934
- hsa-miR-1297
- hsa-miR-640
- hsa-miR-22-3p
- hsa-miR-20b-3p
- hsa-miR-15a-3p
